Relations of Homo sapiens ASXL3 in curated interaction databases, through Pathway Commons

ASXL3 interacts with ACTG1 (BioGRID) [PMID 36180891]; ACTR3 (BioGRID) [PMID 36180891]; AHCY (BioGRID) [PMID 36180891]; ALB (BioGRID) [PMID 36180891]; APOA1 (BioGRID) [PMID 36180891]; APOA2 (BioGRID) [PMID 36180891]; APOB (BioGRID) [PMID 36180891]; ARPC2 (BioGRID) [PMID 36180891]; ARPC3 (BioGRID) [PMID 36180891]; ARPC4 (BioGRID) [PMID 36180891]; ATP5F1A (BioGRID) [PMID 36180891]; ATP5F1B (BioGRID) [PMID 36180891]; BAP1 (BioGRID) [PMID 26647312, 32669118, 33961781]; BRD4 (BioGRID) [PMID 32669118, 34536441]; BUB3 (BioGRID) [PMID 36180891]; C1QBP (BioGRID) [PMID 36180891]; C4A (BioGRID) [PMID 36180891]; CACYBP (BioGRID) [PMID 36180891]; CAPZA1 (BioGRID) [PMID 36180891]; CAPZA2 (BioGRID) [PMID 36180891]; CARM1 (BioGRID) [PMID 36180891]; CBS (BioGRID) [PMID 36180891]; CCT2 (BioGRID) [PMID 36180891]; CCT3 (BioGRID) [PMID 36180891]; CCT8 (BioGRID) [PMID 36180891].
ASXL3 interacts with CDK1 (BioGRID) [PMID 36180891]; CLK1 (BioGRID) [PMID 26167880]; CSNK2A1 (BioGRID) [PMID 36180891]; CUL5 (BioGRID) [PMID 36180891]; DARS1 (BioGRID) [PMID 36180891]; DDB1 (BioGRID) [PMID 36180891]; DDX1 (BioGRID) [PMID 36180891]; DNAJA1 (BioGRID) [PMID 36180891]; DNAJA2 (BioGRID) [PMID 36180891]; DNPEP (BioGRID) [PMID 36180891]; DRG1 (BioGRID) [PMID 36180891]; DUT (BioGRID) [PMID 36180891]; EEF1A1 (BioGRID) [PMID 36180891]; EEF1D (BioGRID) [PMID 36180891]; EIF4E (BioGRID) [PMID 36180891]; ENO1 (BioGRID) [PMID 36180891]; FASN (BioGRID) [PMID 36180891]; FOXK1 (BioGRID) [PMID 32669118]; FOXK2 (BioGRID) [PMID 32669118]; GAPDH (BioGRID) [PMID 36180891]; GDI2 (BioGRID) [PMID 36180891]; GLUL (BioGRID) [PMID 36180891]; GSR (BioGRID) [PMID 36180891]; GSTM2 (BioGRID) [PMID 36180891]; H1-2 (BioGRID) [PMID 36180891].
ASXL3 interacts with H1-4 (BioGRID) [PMID 36180891]; H2AC20 (BioGRID) [PMID 36180891]; H2BC12 (BioGRID) [PMID 36180891]; H4C1 (BioGRID) [PMID 36180891]; H4C11 (BioGRID) [PMID 36180891]; H4C12 (BioGRID) [PMID 36180891]; H4C13 (BioGRID) [PMID 36180891]; H4C14 (BioGRID) [PMID 36180891]; H4C15 (BioGRID) [PMID 36180891]; H4C16 (BioGRID) [PMID 36180891]; H4C2 (BioGRID) [PMID 36180891]; H4C3 (BioGRID) [PMID 36180891]; H4C4 (BioGRID) [PMID 36180891]; H4C5 (BioGRID) [PMID 36180891]; H4C6 (BioGRID) [PMID 36180891]; H4C8 (BioGRID) [PMID 36180891]; H4C9 (BioGRID) [PMID 36180891]; HADHA (BioGRID) [PMID 36180891]; HBA1 (BioGRID) [PMID 36180891]; HBA2 (BioGRID) [PMID 36180891]; HBG1 (BioGRID) [PMID 36180891]; HCFC1 (BioGRID) [PMID 32669118]; HMGA2 (BioGRID) [PMID 36180891]; HMGN1 (BioGRID) [PMID 36180891]; HMGN2 (BioGRID) [PMID 36180891].
ASXL3 interacts with HNRNPA1 (BioGRID) [PMID 36180891]; HNRNPU (BioGRID) [PMID 36180891]; HPRT1 (BioGRID) [PMID 36180891]; HSD17B10 (BioGRID) [PMID 36180891]; HSP90AA1 (BioGRID) [PMID 36180891]; HSP90AB1 (BioGRID) [PMID 36180891]; HSPA14 (BioGRID) [PMID 36180891]; HSPA1A (BioGRID) [PMID 36180891]; HSPA1B (BioGRID) [PMID 36180891]; HSPA5 (BioGRID) [PMID 36180891]; HSPA7 (BioGRID) [PMID 36180891]; HSPA9 (BioGRID) [PMID 36180891]; HSPD1 (BioGRID) [PMID 36180891]; ILF2 (BioGRID) [PMID 36180891]; IMPDH2 (BioGRID) [PMID 36180891]; ISOC1 (BioGRID) [PMID 36180891]; ISOC2 (BioGRID) [PMID 36180891]; KDM6A (BioGRID) [PMID 29785026]; KMT2C (BioGRID) [PMID 29785026]; KPNA2 (BioGRID) [PMID 36180891]; KPNB1 (BioGRID) [PMID 36180891]; KRT1 (BioGRID) [PMID 36180891]; KRT10 (BioGRID) [PMID 36180891]; KRT2 (BioGRID) [PMID 36180891]; KRT9 (BioGRID) [PMID 36180891].
ASXL3 interacts with MBD5 (BioGRID) [PMID 36180891]; MBD6 (BioGRID) [PMID 36180891]; MCTS1 (BioGRID) [PMID 36180891]; MTAP (BioGRID) [PMID 36180891]; MTX2 (BioGRID) [PMID 36180891]; NCL (BioGRID) [PMID 36180891]; NDUFA5 (BioGRID) [PMID 36180891]; NDUFS1 (BioGRID) [PMID 36180891]; NDUFS3 (BioGRID) [PMID 36180891]; NDUFV1 (BioGRID) [PMID 36180891]; NEK4 (IntAct/BioGRID) [PMID 25798074]; NME1 (BioGRID) [PMID 36180891]; NME2 (BioGRID) [PMID 36180891]; NR3C1 (BioGRID) [PMID 31182584]; NUDT16L1 (BioGRID) [PMID 36180891]; NUDT21 (BioGRID) [PMID 36180891]; OGT (BioGRID) [PMID 32669118]; PAICS (BioGRID) [PMID 36180891]; PARK7 (BioGRID) [PMID 36180891]; PCBP1 (BioGRID) [PMID 36180891]; PCBP2 (BioGRID) [PMID 36180891]; PFDN2 (BioGRID) [PMID 36180891]; PHB2 (BioGRID) [PMID 36180891]; PHGDH (BioGRID) [PMID 36180891]; PKM (BioGRID) [PMID 36180891].
ASXL3 interacts with PPA2 (BioGRID) [PMID 36180891]; PPP2CA (BioGRID) [PMID 36180891]; PPP2R1A (BioGRID) [PMID 36180891]; PRDX1 (BioGRID) [PMID 36180891]; PRDX2 (BioGRID) [PMID 36180891]; PRDX6 (BioGRID) [PMID 36180891]; PRMT1 (BioGRID) [PMID 36180891]; PRSS1 (BioGRID) [PMID 36180891]; PSMC3IP (BioGRID) [PMID 36180891]; PSME3 (BioGRID) [PMID 36180891]; RAN (BioGRID) [PMID 36180891]; RBBP4 (BioGRID) [PMID 36180891]; RBMX (BioGRID) [PMID 36180891]; RCC2 (BioGRID) [PMID 36180891]; RIOX2 (BioGRID) [PMID 36180891]; RPL22 (BioGRID) [PMID 36180891]; RPS10 (BioGRID) [PMID 36180891]; RPS18 (BioGRID) [PMID 36180891]; RPS19 (BioGRID) [PMID 36180891]; RPS25 (BioGRID) [PMID 36180891]; RPS27A (BioGRID) [PMID 36180891]; RPS3 (BioGRID) [PMID 36180891]; RPS7 (BioGRID) [PMID 36180891]; RTCB (BioGRID) [PMID 36180891]; RTRAF (BioGRID) [PMID 36180891].
ASXL3 interacts with RUVBL1 (BioGRID) [PMID 36180891]; RUVBL2 (BioGRID) [PMID 36180891]; SCD (IntAct/BioGRID) [PMID 30021884]; SDHA (BioGRID) [PMID 36180891]; SEC23A (BioGRID) [PMID 36180891]; SEPTIN7 (BioGRID) [PMID 36180891]; SF3A1 (BioGRID) [PMID 36180891]; SF3B3 (BioGRID) [PMID 36180891]; SKIC8 (BioGRID) [PMID 36180891]; SLC25A5 (BioGRID) [PMID 36180891]; SMC2 (BioGRID) [PMID 36180891]; SNRPD1 (BioGRID) [PMID 36180891]; SNRPD2 (BioGRID) [PMID 36180891]; TOP1 (IntAct/BioGRID) [PMID 30021884]; TSNAX (BioGRID) [PMID 36180891]; TUBA1B (BioGRID) [PMID 36180891]; TUBB (BioGRID) [PMID 36180891]; TUBB4B (BioGRID) [PMID 36180891]; TUFM (BioGRID) [PMID 36180891]; UBA52 (BioGRID) [PMID 36180891]; UBB (BioGRID) [PMID 36180891]; UBC (BioGRID) [PMID 36180891]; USP11 (BioGRID) [PMID 36180891]; VDAC2 (BioGRID) [PMID 36180891]; VPS37B (BioGRID) [PMID 36180891].
ASXL3 interacts with WDR5 (BioGRID) [PMID 36180891]; XRCC6 (BioGRID) [PMID 36180891]; YBX1 (BioGRID) [PMID 36180891]; YWHAZ (BioGRID) [PMID 36180891].